# natural killer cell proliferation

Organism: Macaca mulatta
Source: Gene Ontology annotations
Aspect: biological process
Evidence codes: IEA electronic annotation

The expansion of a natural killer cell population by cell division.

Genes annotated directly (2):
- ELF4 (E74 like ETS transcription factor 4): involved in, IEA
- EMP2 (epithelial membrane protein 2): involved in, IEA

Identifier: GO:0001787
Synonyms: NK cell proliferation
Parent terms: is a natural killer cell activation; is a lymphocyte proliferation
